histone deacetylase complex
Homo sapiens, Harmonizome dataset COMPARTMENTS Curated Protein Localization Evidence Scores

A protein complex that possesses histone deacetylase activity. (Gene Ontology, GO_0000118)

Set type: cellular component
Association: protein-cellular component associations by integrating evidence from manual literature curation
Measurement: association by literature curation

Genes (39):
- SAP30 (Sin3A associated protein 30)
- HDAC9 (histone deacetylase 9)
- HDAC8 (histone deacetylase 8)
- HDAC11 (histone deacetylase 11)
- HDAC10 (histone deacetylase 10)
- ZNF217 (zinc finger protein 217)
- RBBP4 (RB binding protein 4, chromatin remodeling factor)
- RBBP7 (RB binding protein 7, chromatin remodeling factor)
- HINT1 (histidine triad nucleotide binding protein 1)
- CHD4 (chromodomain helicase DNA binding protein 4)
- SINHCAF (SIN3-HDAC complex associated factor)
- HDAC6 (histone deacetylase 6)
- MTA2 (metastasis associated 1 family member 2)
- MORF4 (mortality factor 4 (pseudogene))
- PHF12 (PHD finger protein 12)
- ING2 (inhibitor of growth family member 2)
- PHF21A (PHD finger protein 21A)
- SIN3A (SIN3 transcription regulator family member A)
- GATAD2A (GATA zinc finger domain containing 2A)
- HDAC1 (histone deacetylase 1)
- HDAC3 (histone deacetylase 3)
- HDAC2 (histone deacetylase 2)
- HDAC5 (histone deacetylase 5)
- TAF6L (TATA-box binding protein associated factor 6 like)
- SAP18 (Sin3A associated protein 18)
- MBD3 (methyl-CpG binding domain protein 3)
- SUDS3 (SIN3A corepressor complex component SDS3)
- HDAC4 (histone deacetylase 4)
- CSNK2A1 (casein kinase 2 alpha 1)
- CHD3 (chromodomain helicase DNA binding protein 3)
- CHD5 (chromodomain helicase DNA binding protein 5)
- CBX5 (chromobox 5)
- MBD2 (methyl-CpG binding domain protein 2)
- SALL1 (spalt like transcription factor 1)
- HDAC7 (histone deacetylase 7)
- RERE (arginine-glutamic acid dipeptide repeats)
- SATB2 (SATB homeobox 2)
- NRIP1 (nuclear receptor interacting protein 1)
- MTA1 (metastasis associated 1)
